Disease: periodontitis, aggressive 1
Species: Homo sapiens
Database: GenCC gene-disease validity submissions
Identifier: MONDO:0008226

Genes (1):
- CTSC (cathepsin C): limited (unknown, Labcorp Genetics (formerly Invitae)) PMID:14974080
